mitochondrial encephalomyopathy
Homo sapiens, DISEASES (Jensen lab), knowledge channel; confidence from 1 to 5

A heterogenous group of disorders characterized by alterations of mitochondrial metabolism that result in muscle and nervous system dysfunction. These are often multisystemic and vary considerably in age at onset (usually in the first or second decade of life), distribution of affected muscles, severity, and course. (From Adams et al., Principles of Neurology, 6th ed, pp984-5)

Identifier: DOID:890
Synonyms: mitochondrial encephalomyopathies
Parent terms: is a mitochondrial myopathy; is a Metabolic Brain Diseases
Child terms with annotated genes: Alpers-Huttenlocher syndrome (1); mitochondrial DNA depletion syndrome 5 (1); mitochondrial DNA depletion syndrome 8A (1); mitochondrial DNA depletion syndrome 13 (1); MERRF Syndrome (8); MELAS syndrome (7)

Genes annotated directly (4):
- MT-ND1 (mitochondrially encoded NADH dehydrogenase 1): confidence 5, MedlinePlus | confidence 4, UniProtKB-KW
- MT-ND4 (mitochondrially encoded NADH dehydrogenase 4): confidence 4, UniProtKB-KW
- MT-ND5 (mitochondrially encoded NADH dehydrogenase 5): confidence 5, MedlinePlus | confidence 4, UniProtKB-KW
- MT-ND6 (mitochondrially encoded NADH dehydrogenase 6): confidence 4, UniProtKB-KW

Genes annotated directly: confidence 5, MedlinePlus (9):
- MT-TF (mitochondrially encoded tRNA phenylalanine)
- MT-TH (mitochondrially encoded tRNA histidine)
- MT-TK (mitochondrially encoded tRNA lysine)
- MT-TL1 (mitochondrially encoded tRNA leucine 1 (UUA/G))
- MT-TP (mitochondrially encoded tRNA proline)
- MT-TS1 (mitochondrially encoded tRNA serine 1 (UCN))
- MT-TS2 (mitochondrially encoded tRNA serine 2 (AGU/C))
- MT-TT (mitochondrially encoded tRNA threonine)
- MT-TV (mitochondrially encoded tRNA valine)

Further genes annotated to more specific terms (4):
FBXL4, POLG, RRM2B, SUCLA2
